# BL1034 (ADNP)

Organism: Homo sapiens
Source: Harmonizome dataset NURSA Protein Complexes
Set type: protein complex
Association: protein-protein complex associations by identification of protein in complex recovered using IP-MS
Measurement: protein complex by immuno-precipitation followed by mass spectrometry

Genes (414):
ACTB, ACTC1, ADNP, AHNAK, AIMP1, AIMP2, ALYREF, AMBRA1, ANXA2, API5, ARFGAP2, ARID1B, ARID2, ARL1, CAD, CBX3, CCAR1, CCAR2, CCDC86, CCT2, CCT3, CCT5, CCT6A, CCT7, CCT8,
CDC16, CDC5L, CDK12, CHAMP1, CHD3, CHD4, CHD5, CLASP1, CLTC, CLTCL1, CNOT1, COLGALT1, COPZ1, CPSF3, CSE1L, CSNK2A2, CSTA, CSTF3, DCD, DDB1, DDX17, DDX19A, DDX21, DDX39A, DDX3X,
DDX3Y, DDX5, DDX50, DDX52, DHX15, DHX9, DIDO1, DKC1, DLAT, DLD, DLST, DMAP1, DNAJA1, DSP, DYNC1H1, DYNC1LI1, EBNA1BP2, EEF1A1, EEF1A2, EEF1B2P3, EEF1D, EEF1G, EFTUD2, EHMT1, EIF2S1,
EIF3B, EIF3F, EIF4A1, EIF4A2, EIF4A3, EIF4E2, EIF6, ELAVL1, ELOB, ELOC, ENO1, EPRS1, ESRP2, EXOSC1, EXOSC10, EXOSC2, EXOSC6, EXOSC8, EXOSC9, FASN, FBL, FHL3, FIP1L1, FLNA, FLNB,
FNBP4, FUBP1, FUBP3, G3BP1, GAPDH, GATAD2A, GATAD2B, GCN1, GLYR1, GPATCH4, GTF2I, GTF3C1, GTF3C2, GTF3C4, GTF3C5, H1-1, H1-10, H1-3, H2AC7, H2AC8, H2BC10, H4C1, H4C16, HCFC1, HDAC1,
HDAC2, HIRA, HLTF, HMGA1, HNRNPA1, HNRNPA2B1, HNRNPA3, HNRNPAB, HNRNPD, HNRNPF, HNRNPH2, HNRNPK, HNRNPL, HNRNPM, HNRNPR, HNRNPU, HP1BP3, HPS3, HPS6, HRNR, HSP90AA1, HSP90AB1, HSPA1B, HSPA1L, HSPA2,
HSPA5, HSPA6, HSPA8, HSPA9, HSPB1, HSPD1, IMP3, INTS1, INTS4, IQGAP1, IRX4, KARS1, KDM1A, KHDRBS1, KIF11, KIFC1, KPNA1, KPNA2, KPNA3, KPNB1, LARP7, LARS1, LAS1L, LDHA, LDHB,
LGALS3, LMNA, LYAR, LYZ, MAD1L1, MAGED2, MAPRE1, MARS1, MATR3, MDC1, MED30, MEF2D, MKI67, MTA1, MTA2, MTA3, MTREX, MYBBP1A, NACA, NACC1, NAT10, NDRG1, NELFB, NELFCD, NES,
NFRKB, NHP2, NIP7, NLRC3, NOL10, NOLC1, NONO, NOP2, NOP56, NOP58, NOP9, NPM1, NR2C2, NTPCR, NUCLEOLIN, NUMA1, NUP133, NUP153, NUP214, NUP50, OGDH, OXSR1, P4HB, PARP1, PBRM1,
PCBP1, PCBP2, PCBP3, PCMT1, PDCD11, PELP1, PHF21A, PKM, PLOD1, PLOD2, PLRG1, PML, POLDIP3, POLR1C, POLR1E, POLR1G, PRDX1, PRKDC, PRP4K, PRPF19, PRPF40A, PRPF6, PRPF8, PRRC2C, PSMD3,
PTBP1, PUF60, PUM1, PWP2, QKI, RAB33B, RACGAP1, RANBP2, RARS1, RAVER1, RBM10, RBM15, RBM25, RBM28, RBM39, RBMXL1, RCN1, RCOR1, RCOR3, RFC1, RFC2, RFC3, RFC4, RFX5, RIF1,
RPA1, RPL10A, RPL11, RPL12, RPL13, RPL14, RPL15, RPL18, RPL19, RPL21, RPL22, RPL27A, RPL29, RPL3, RPL31, RPL34, RPL35, RPL37A, RPL4, RPL5, RPL6, RPL7, RPL7A, RPL8, RPLP0,
RPLP2, RPS13, RPS14, RPS15A, RPS16, RPS18, RPS2, RPS20, RPS23, RPS25, RPS27A, RPS28, RPS3, RPS6, RPS7, RPS8, RPS9, RRN3, RRP1, RUVBL1, RUVBL2, RXRB, RYR1, S100A7, SAR1B,
SART1, SART3, SCAF4, SCAF8, SEC16A, SENP6, SEPTIN2, SEPTIN8, SEPTIN9, SETD1A, SF3A3, SF3B1, SF3B2, SF3B3, SF3B4, SMARCA1, SMARCA2, SMARCA4, SMARCB1, SMARCC2, SMARCD1, SMARCE1, SMC1A, SMC2, SMC3,
SMCHD1, SNRNP200, SNRPA1, SNRPD2, SNRPD3, SNRPE, SNU13, SP1, SPATS2, SPTAN1, SPTBN1, SUPT16H, SYNCRIP, TAF10, TARDBP, TBL3, TCF3, TCOF1, TCP1, TKT, TMPO, TOP1, TOP2A, TOP2B, TP53BP1,
TPI1, TPR, TRIM21, TRIM27, TRIM28, TRIM29, TRIP13, TUBA1B, TUBA1C, TUBA3E, TUBB, TUBB2A, TUBB4B, TUBB6, U2AF1, U2AF2, UBN2, UBQLN1, UBQLN4, USP39, USP7, UTP18, VARS1, VIM, WDR36,
WDR5, WTAP, XPO1, XPO4, XRCC5, XRCC6, YWHAG, YWHAZ, ZMYM3, ZMYM4, ZMYND8, ZNF24, ZNF644, ZNF687
